CHAC2 (Homo sapiens): relations recorded in curated interaction databases

CHAC2 interacts with APP (BioGRID) [PMID 21832049]; BTN3A1 (BioGRID) [PMID 33961781]; CCNF (BioGRID) [PMID 36114006]; CDKN2AIP (IntAct/BioGRID) [PMID 26496610]; CST1 (BioGRID) [PMID 33961781]; CST4 (BioGRID) [PMID 33961781]; DPYD (BioGRID) [PMID 22939629]; FSD1 (IntAct/BioGRID) [PMID 26186194, 28514442, 33961781]; HAPLN3 (IntAct/BioGRID) [PMID 28514442, 33961781]; HERC1 (BioGRID) [PMID 33961781]; NFKBIA (BioGRID) [PMID 26186194]; PIGR (BioGRID) [PMID 33961781]; PPIA (BioGRID) [PMID 33961781]; PPIB (BioGRID) [PMID 33961781]; RBM42 (BioGRID) [PMID 33961781]; SCAF1 (BioGRID) [PMID 33961781]; STMN3 (BioGRID) [PMID 33961781]; TKFC (BioGRID) [PMID 33961781]; TOM1 (BioGRID) [PMID 33961781]; ZG16B (BioGRID) [PMID 33961781]; ZNF577 (BioGRID) [PMID 33961781].